Organism: Homo sapiens
Source: Rat Genome Database disease ontology annotations
Evidence codes: IAGP association of genotype and phenotype

Genes annotated directly (1):
- TBC1D24 (TBC1 domain family member 24): IAGP from OMIM; IAGP from ClinVar PMID:23526554; IAGP from ClinVar PMID:25741868; 1 more

Disease: autosomal dominant nonsyndromic deafness 65
An autosomal dominant nonsyndromic deafness that has material basis in mutation in the TBC1D24 gene on chromosome 16p13.
Identifier: DOID:0110586
Synonyms: AUTOSOMAL DOMINANT NONSYNDROMIC HEARING LOSS 65
Parent terms: is a autosomal dominant nonsyndromic deafness; is a Deafness
